Gene list: protein targeting to membrane (GO:0006612)
Species: Caenorhabditis elegans
Database: WormEnrichr library GO Biological Process 2018
Set type: genes annotated to a Gene Ontology biological process

Genes (20):
dhhc-6, dhhc-12, sec-8, Y57G11C.33, asna-1, sgt-1, dhhc-8, dhhc-3, sec-61.A, dhhc-11, dhhc-1, dhhc-2, dhhc-10, dhhc-7, dhhc-9, spe-21, atg-4.1, spe-10, num-1, dhhc-4
